Organism: Gallus gallus
Source: Gene Ontology annotations
Aspect: biological process
Evidence codes: IEA electronic annotation

Genes annotated directly (1):
- AFG3L2 (AFG3 like matrix AAA peptidase subunit 2): involved in, IEA

GO term: cellular response to glutathione
Any process that results in a change in state or activity of a cell (in terms of movement, secretion, enzyme production, gene expression, etc.) as a result of a glutathione stimulus.
Identifier: GO:0072753
Parent terms: is a response to glutathione; is a cellular response to nitrogen compound; is a cellular response to oxygen-containing compound
